16239301-Table2
Homo sapiens, Harmonizome dataset GeneSigDB Published Gene Signatures

Study: PMID:16239301
Link: http://genesigdb.org/genesigdb/signaturedetail.jsp?signatureId=16239301-Table2
Set type: PubMedID
Association: gene-PubMedID associations by PubMedID of publication reporting gene signature
Measurement: association by data aggregation

Genes (93):
NEU1 TM4SF1 NIPSNAP2 TAF9 KIF13B BNIP3 DCPH1 AHCYL1 SKIL SULT1E1 HLA-E RAB15 NUDT13 RBPMS AR C3orf52 MGST3 LRP2 SCARA3 PLCB4 SOX9 ALOX5 PYGL PLPP3 HES1
RAPGEF5 CPE AREG PLOD2 PFKFB3 OGT GSR PRKACB SERPINA1 VOPP1 KCNN4 EFHD1 LMCD1 FBXL7 ABHD3 IFI16 NFIB BEX4 CCNG2 CD74 ANXA9 FCGR3A PAPSS2 BNIP3L KCNMA1
TNFSF13 TREM1 PTPRO MCF2 ADD3 RC3H2 SCUBE2 SLC19A1 LMO4 ENO2 DDIT4 RIOK3 IGFBP5 BBOX1 HK2 ZFP36L1 VAV3 CALD1 ESR1 CLU CITED2 KDM3A MB PAK6 BTBD2
DUSP6 EREG NBL1 NEDD9 MEGF9 GLDC BEX3 ARMCX2 CXCR4 GDPD3 SPAG4 CASP1 SOHLH2 AGR2 EPHB6 CYP1B1 IRS1 CASP4
